# protein localization to bicellular tight junction

Organism: Homo sapiens
Source: Gene Ontology annotations
Aspect: biological process
Evidence codes: IEA electronic annotation; IMP mutant phenotype

A process in which a protein is transported to, or maintained in, a location within a bicellular tight junction.

Genes annotated directly (5):
- F11R (F11 receptor): involved in, IMP (occurs in microvascular endothelial cell) PMID:25753039
- ACTG1 (actin gamma 1): involved in, IMP (occurs in intestinal epithelial cell) PMID:22855531
- CDH5 (cadherin 5): involved in, IMP (occurs in microvascular endothelial cell) PMID:25753039
- TJP1 (tight junction protein 1): involved in, IMP (occurs in microvascular endothelial cell) PMID:25753039
- FLNA (filamin A): involved in, IEA

Identifier: GO:1902396
Synonyms: protein localisation in tight junction; protein localisation to tight junction; protein localization in tight junction
Parent terms: is a protein localization to cell-cell junction
